Organism: Xenopus tropicalis
Source: Gene Ontology annotations
Aspect: biological process
Evidence codes: IBA biological aspect of ancestor; IEA electronic annotation

Genes annotated directly (5):
- gk (glycerol kinase): acts upstream of or within, IEA
- gpd1: acts upstream of or within, IEA | involved in, IBA
- gpd1l: acts upstream of or within, IEA
- gpd2: acts upstream of or within, IEA | involved in, IBA
- LOC101732858: acts upstream of or within, IEA | involved in, IBA

Further genes annotated to more specific terms (1):
gk5

GO term: glycerol-3-phosphate metabolic process
The chemical reactions and pathways involving glycerol-3-phosphate, a phosphoric monoester of glycerol.
Identifier: GO:0006072
Synonyms: glycerol-3-phosphate metabolism
Parent terms: is a alditol phosphate metabolic process
Child terms with annotated genes: glycerol-3-phosphate biosynthetic process (2); glycerol-3-phosphate catabolic process (3)
